Gene list: testis (part 2 of 2)
Species: Homo sapiens
Database: Harmonizome dataset TISSUES Curated Tissue Protein Expression Evidence Scores
Description: A typically paired male reproductive gland that produces sperm and that in most mammals is contained within the scrotum at sexual maturity. (BRENDA Tissue and Enzyme Source Ontology, BTO_0001363)
Set type: tissue
Association: protein-tissue associations by integrating evidence from manual literature curation
Measurement: association by literature curation

Genes, continued:
NCOA4, NCOA6, NCOA7, NCSTN, NDC1, NDE1, NDN, NDRG3, NDUFAF3, NECAP1, NECAP2, NEDD1, NEDD4, NEDD4L, NEFH, NEGR1, NEIL1, NEIL2, NEK10, NEK2, NEK5, NEK8, NELFA, NELFCD, NELFE,
NEMP2, NEU3, NEURL4, NFASC, NFATC4, NFRKB, NFS1, NFX1, NFXL1, NFYA, NGRN, NHERF2, NHLRC3, NHS, NIBAN1, NIBAN2, NICN1, NID1, NINL, NIPBL, NISCH, NIT2, NKAP, NKIRAS2, NLRC4,
NLRP2, NLRP4, NME5, NME9, NMRK2, NMUR1, NOC3L, NOMO2, NOP53, NOS1, NOSTRIN, NOTO, NOX5, NOXO1, NOXRED1, NPAT, NPEPL1, NPFF, NPHP4, NPL, NPM1, NPNT, NPY1R, NR2C1, NR2C2,
NR4A2, NR6A1, NRBP2, NRDC, NRM, NRXN3, NSD3, NSG1, NSMCE3, NSRP1, NSUN4, NSUN7, NT5C1B, NT5C3B, NT5DC1, NT5DC2, NTMT1, NTRK1, NUB1, NUBP2, NUBPL, NUDCD2, NUDT9, NUF2, NUMB,
NUP107, NUP153, NUP155, NUP160, NUP210, NUP210L, NUP214, NUP35, NUP42, NUP43, NUP54, NUP58, NUP62, NUP85, NUP98, NUS1, NUTM1, NXF2, NXF2B, NXF3, NXN, NXT2, OBI1, ODAD1, ODAD2,
ODAD4, ODAPH, ODC1, ODF2, OGFOD1, OGFRL1, OGN, OLA1, OLFML2B, OLFML3, OOSP2, OPA3, OPALIN, OPLAH, OPTN, OR10A3, OR10A4, OR10AD1, OR10C1, OR10J1, OR10J5, OR10S1, OR11A1, OR12D1, OR12D3,
OR13A1, OR13C5, OR1C1, OR1E1, OR1J2, OR1J4, OR1K1, OR1Q1, OR2A5, OR2AG1, OR2AT4, OR2B6, OR2H1, OR2J3, OR2J4P, OR2L2, OR2L3, OR2M3, OR2M4, OR2T2, OR2Z1, OR4C13, OR4D1, OR4D5, OR4F6,
OR4K1, OR4M1, OR4M2, OR51G1, OR51S1, OR52D1, OR52E8, OR52H1, OR52I2, OR52K1, OR52N5, OR56A4, OR5A1, OR5A2, OR5B2, OR5C1, OR5H1, OR5H14, OR5K1, OR5L2, OR5T2, OR5V1, OR6B1, OR6F1, OR6K2,
OR6Q1, OR6V1, OR6X1, OR7A5, OR7C1, OR7D4, OR8B8, OR8D2, OR8G1, OR8G2P, OR8J1, OR8K1, OR9A2, OR9A4, OR9K2, ORAI2, ORC3, ORC6, ORMDL3, OSBP2, OSBPL6, OSCAR, OSCP1, OSER1, OSGIN2,
OSTM1, OTOA, OTOG, OTUD4, OTUD6A, OTUD7B, OVGP1, OXCT2, P2RY14, P3H1, P3H2, P4HA3, PAAF1, PABPC3, PABPC5, PACC1, PACRG, PACSIN2, PAFAH1B2, PAIP2, PAK4, PALB2, PALD1, PALS2, PAN2,
PANK2, PAOX, PAPLN, PAPOLA, PAPOLB, PAQR3, PAQR4, PAQR7, PARD3, PARG, PARN, PARP11, PARP12, PARP14, PARP6, PARPBP, PARVG, PASD1, PASK, PAXBP1, PAXIP1, PBK, PBRM1, PBX3, PBX4,
PCDH20, PCDHA8, PCDHB7, PCDHB8, PCDHGA10, PCDHGA12, PCF11, PCGF5, PCGF6, PCID2, PCIF1, PCM1, PCNP, PCNX4, PCP2, PCSK4, PCSK9, PCYOX1L, PCYT2, PDCD6IP, PDE1B, PDE4D, PDE8A, PDE8B, PDE9A,
PDGFB, PDGFC, PDGFD, PDHA2, PDIK1L, PDILT, PDK3, PDP1, PDP2, PDPR, PDSS2, PDXDC1, PDXK, PDZD8, PDZRN3, PEG10, PELI1, PELI2, PELO, PELP1, PEMT, PEX11B, PEX11G, PEX12, PEX19,
PEX5, PFKFB3, PFKFB4, PFN4, PGAP1, PGAP2, PGAP4, PGK1, PGK2, PGLYRP2, PGM3, PGRMC2, PHACTR4, PHB1, PHC2, PHC3, PHF13, PHF21A, PHF7, PHF8, PHLDB2, PHLDB3, PHTF2, PIAS2, PIDD1,
PIF1, PIGB, PIGF, PIGG, PIGL, PIGN, PIGO, PIGP, PIGT, PIGZ, PIK3C3, PILRB, PIM2, PIP4K2C, PIP4P1, PIP5K1B, PITPNA, PITPNB, PITRM1, PIWIL1, PIWIL2, PIWIL4, PKD1L1, PKD1L2, PKD1L3,
PKD2L1, PKD2L2, PKDREJ, PKMYT1, PLA1A, PLA2G15, PLA2G6, PLAA, PLAAT2, PLAAT3, PLAAT4, PLAAT5, PLAC9, PLAGL2, PLAT, PLBD2, PLCB1, PLCB2, PLCE1, PLCG1, PLCH1, PLCL2, PLD1, PLEKHA1, PLEKHA5,
PLEKHB2, PLEKHG4, PLEKHG5, PLEKHH3, PLEKHM2, PLGRKT, PLK4, PLPP5, PLPP6, PLPP7, PLPPR5, PLS1, PLSCR2, PLSCR4, PLXDC1, PLXNA4, PM20D2, PMFBP1, PMP2, PNLDC1, PNMA1, PNMA3, PNMT, PNPLA3, PNPLA6,
PNPLA8, PNPO, PNPT1, POC1A, POC1B, POC5, PODN, POFUT2, POFUT4, POGLUT3, POGZ, POLB, POLG, POLK, POLL, POLR1A, POLR1B, POLR1G, POLR2A, POLR3B, POLR3E, POM121, POMT1, POMT2, PON2,
POPDC1, POT1, POU2F1, POU2F3, POU4F2, PP2D1, PPEF1, PPFIBP2, PPIL6, PPIP5K1, PPM1A, PPM1E, PPM1J, PPM1K, PPM1N, PPP1R11, PPP1R12A, PPP1R12C, PPP1R13L, PPP1R18, PPP1R2, PPP1R35, PPP1R36, PPP1R42, PPP2R1B,
PPP2R2C, PPP2R2D, PPP2R5A, PPP2R5C, PPP2R5E, PPP3CB, PPP3CC, PPP3R1, PPP3R2, PPP6R1, PPP6R2, PPP6R3, PPT1, PRAME, PRDM4, PRDM9, PRDX6, PREPL, PREX2, PRKAA1, PRKACA, PRKACB, PRKACG, PRKAG1, PRKAR1A,
PRKAR1B, PRKAR2A, PRKAR2B, PRKCH, PRKCI, PRKCZ, PRKD1, PRKD3, PRKG1, PRKN, PRKRA, PRL, PRM1, PRM2, PRMT2IP, PRMT5, PRMT6, PRND, PRNT, PROCA1, PROK1, PROK2, PROKR1, PROKR2, PRORP,
PRPF31, PRPF38B, PRPF40B, PRPF6, PRPF8, PRPS1L1, PRPS2, PRR7, PRRC1, PRRC2C, PRRT2, PRSS12, PRSS37, PRSS38, PRSS50, PRSS54, PRSS58, PRUNE1, PRXL2B, PSAPL1, PSEN2, PSG3, PSIP1, PSMA3, PSMA5,
PSMA6, PSMA8, PSMD1, PSMD12, PSMD14, PSMD2, PSMD5, PSMD6, PSMD8, PSTPIP2, PTBP3, PTCHD1, PTCHD3, PTGDS, PTGES3, PTGR3, PTK2B, PTK7, PTP4A1, PTP4A2, PTPA, PTPDC1, PTPN12, PTPN2, PTPN3,
PTRH2, PTTG1, PUDP, PUF60, PUS1, PUS7L, PWWP3B, PXDNL, PXN, PXT1, PXYLP1, QSOX2, QTRT2, R3HDM2, RAB11FIP3, RAB11FIP4, RAB11FIP5, RAB18, RAB28, RAB2B, RAB33B, RAB3GAP1, RAB3GAP2, RAB40C, RAB43,
RAB5B, RAB5C, RAB6A, RABEP1, RABL3, RAD1, RAD17, RAD21, RAD23A, RAD23B, RAD50, RAD51, RAD52, RAD54L, RAD9A, RAD9B, RADIL, RAE1, RAG1, RAG2, RAI1, RAI14, RALGAPB, RALGPS2, RALY,
RAN, RANBP17, RANBP3, RANBP3L, RANBP9, RAP1B, RAP2C, RAPGEF4, RARS2, RASA1, RASA3, RASD1, RASGEF1B, RASGEF1C, RASGRP1, RASL10B, RASSF8, RB1, RBAK, RBBP5, RBBP8, RBBP8NL, RBL1, RBL2, RBM10,
RBM15, RBM17, RBM19, RBM26, RBM28, RBM33, RBM34, RBM4, RBM46, RBM48, RBM5, RBM7, RBM8A, RBMX, RBMXL1, RBMXL2, RBMXL3, RBMY1A1, RBMY1D, RBMY1F, RBMY1J, RBPJ, RBSN, RBX1, RC3H1,
RCAN3, RCBTB1, RCBTB2, RCC1, RCC1L, RCL1, RCOR3, RDH13, REC114, REC8, RECQL4, RECQL5, REEP1, REEP6, REG3G, REP15, REST, RETREG2, RETSAT, REV1, REV3L, REXO4, RFC1, RFC4, RFESD,
RFFL, RFWD3, RFX1, RFX2, RFX3, RFX4, RFX5, RFX6, RFX7, RFXAP, RGL2, RGL4, RGMA, RGPD1, RGPD2, RGPD5, RGPD6, RGS11, RGS19, RGS22, RGS3, RGS7, RHBDD1, RHBDL2, RHEB,
RHEBL1, RHOBTB1, RHOT1, RHOXF1, RHOXF2, RHPN2, RIC1, RIC8A, RIC8B, RIF1, RIGI, RILP, RIMKLB, RINT1, RIPOR1, RIPPLY3, RITA1, RLIG1, RLIM, RMDN2, RMDN3, RMI1, RMI2, RMND1, RMP64,
RNASE1, RNASE11, RNASEH2B, RNF113B, RNF114, RNF121, RNF122, RNF123, RNF125, RNF133, RNF138, RNF144B, RNF145, RNF146, RNF148, RNF149, RNF168, RNF17, RNF182, RNF185, RNF19A, RNF20, RNF207, RNF212, RNF217,
RNF32, RNF38, RNF39, RNF4, RNF40, RNF43, RNF44, RNF6, RNFT1, RNFT2, RNH1, RNPC3, RO60, ROPN1, ROPN1B, ROPN1L, RORA, RPAP1, RPF1, RPGRIP1L, RPL10L, RPL13AP3, RPL15, RPL17, RPL21,
RPL22L1, RPL26, RPL3, RPL36A, RPL37A, RPP38, RPRD1A, RPRD2, RPS10, RPS12, RPS20, RPS23, RPS3, RPS6, RPS6KA1, RPS6KC1, RPS6KL1, RPTOR, RRP1, RRP15, RRP1B, RRP9, RSBN1, RSPH1, RSPH4A,
RSPH6A, RSPH9, RSPO2, RTCB, RTEL1, RTKN2, RTN4, RTTN, RUFY3, RUNDC3A, RUVBL2, RXFP4, S100Z, S1PR3, SACK1H, SACM1L, SAMD9, SAP130, SARS1, SASH3, SATL1, SAXO4, SAXO6, SAYSD1, SBNO1,
SBNO2, SCAF4, SCAF8, SCAMP5, SCAND2P, SCAND3, SCAP, SCAPER, SCARF1, SCEL, SCLY, SCML2, SCML4, SCNN1B, SCNN1D, SCUBE3, SCYL1, SCYL2, SCYL3, SDC2, SDCCAG8, SDF2L1, SDF4, SDK2, SEC13,
SEC14L1, SEC16A, SEC16B, SEC23A, SEC31A, SEC31B, SEC61A1, SEC61A2, SEC63, SECISBP2, SECISBP2L, SEL1L2, SELENBP1, SELENOW, SEMA3C, SEMA3D, SENP1, SENP2, SENP5, SENP6, SEPSECS, SEPTIN10, SEPTIN11, SEPTIN12, SEPTIN14,
SEPTIN2, SEPTIN4, SEPTIN6, SEPTIN9, SERAC1, SERBP1, SERF2, SERHL2, SERINC1, SERP1, SERPINA5, SERPINB6, SERPINB9, SERPINE2, SERPINH1, SESN2, SET, SETD2, SETD3, SETD4, SETD9, SETDB2, SETX, SF3B2, SF3B3,
SF3B4, SFI1, SFMBT1, SFRP4, SFXN1, SGCE, SGMS1, SGMS2, SGO2, SGPL1, SGSH, SGSM2, SH2B1, SH2D3C, SH3D19, SH3RF2, SH3YL1, SHARPIN, SHB, SHBG, SHC4, SHCBP1, SHISA2, SHISA5, SHMT1,
SHOC2, SHQ1, SHTN1, SIAE, SIAH1, SIGLECL1, SIK1, SIK3, SIMC1, SIN3A, SIPA1L2, SIRAL2, SIRPD, SIRT1, SIRT2, SIRT3, SIRT4, SIRT5, SIRT6, SIRT7, SKA2, SKA3, SKAP2, SKIDA1, SLAMF1,
SLC10A1, SLC10A6, SLC10A7, SLC12A4, SLC12A6, SLC12A7, SLC14A2, SLC16A1, SLC16A10, SLC16A7, SLC16A9, SLC19A1, SLC19A2, SLC1A6, SLC22A14, SLC22A16, SLC24A4, SLC25A1, SLC25A2, SLC25A24, SLC25A25, SLC25A29, SLC25A30, SLC25A31, SLC25A32,
SLC25A33, SLC25A35, SLC25A36, SLC25A39, SLC26A9, SLC27A3, SLC29A4, SLC2A14, SLC2A4RG, SLC2A6, SLC2A8, SLC30A3, SLC30A4, SLC30A5, SLC30A6, SLC30A9, SLC31A1, SLC35A5, SLC35B4, SLC35E1, SLC35F2, SLC36A1, SLC36A2, SLC36A3, SLC38A1,
SLC38A12, SLC38A2, SLC38A7, SLC38A9, SLC39A10, SLC39A13, SLC39A6, SLC40A1, SLC41A1, SLC41A2, SLC41A3, SLC44A2, SLC44A5, SLC45A4, SLC46A2, SLC46A3, SLC4A10, SLC4A3, SLC4A9, SLC60A2, SLC61A1, SLC66A2, SLC66A3, SLC6A16, SLC6A2,
SLC6A8, SLC7A3, SLC7A7, SLC8A2, SLC9B1, SLC9B2, SLC9C1, SLC9C2, SLCO1A2, SLCO3A1, SLCO6A1, SLF1, SLF2, SLFNL1, SLIT3, SLK, SLTM, SMAP1, SMARCA5, SMARCAD1, SMARCAL1, SMARCC1, SMARCE1, SMC1B, SMC2,
SMC4, SMC6, SMCHD1, SMCP, SMG5, SMG6, SMG7, SMG8, SMG9, SMIM15, SMIM20, SMNDC1, SMOC2, SMPD1, SMPD4, SMURF1, SMYD2, SMYD3, SNAI1, SNAP23, SNAP91, SNAPC2, SNAPC3, SNCAIP, SNIP1,
SNN, SNORA29, SNORD118, SNRNP27, SNRNP48, SNRNP70, SNTA1, SNW1, SNX1, SNX10, SNX11, SNX14, SNX17, SNX31, SOCS5, SOD2, SOFU1, SOHLH1, SOHLH2, SOS1, SOSTDC1, SOX30, SOX5, SOX6, SOX9,
SP1, SP140L, SPA17, SPACA1, SPACA3, SPACA4, SPACA5, SPACA5B, SPACA7, SPACA9, SPACDR, SPAG1, SPAG11A, SPAG11B, SPAG16, SPAG17, SPAG5, SPAG6, SPAG8, SPAG9, SPAM1, SPANXA1, SPANXA2, SPANXB1, SPANXD,
SPATA16, SPATA17, SPATA18, SPATA19, SPATA2, SPATA20, SPATA21, SPATA22, SPATA31A3, SPATA31A7, SPATA31D1, SPATA31E1, SPATA31F1, SPATA31H1, SPATA32, SPATA33, SPATA4, SPATA6, SPATA7, SPATA9, SPATC1, SPATS2, SPCS2, SPECC1, SPEF1,
SPEF2, SPEM2, SPEN, SPG11, SPHK1, SPINK2, SPIRE1, SPMAP2, SPMIP6, SPMIP9, SPO11, SPOCD1, SPOCK1, SPOUT1, SPPL2A, SPPL2B, SPPL2C, SPPL3, SPRTN, SPSB3, SPZ1, SRBD1, SRCAP, SREK1, SRP19,
SRPK3, SRRM1, SRRM2, SRRT, SRSF1, SRSF12, SRSF2, SRSF5, SS18L1, SSMEM1, SSNA1, SSPN, SSR1, SSR2, SSU72, SSUH2, SSX2, SSX2B, SSX2IP, SSX3, ST13, ST7, ST7L, ST8SIA1, ST8SIA5,
ST8SIA6, STAG3, STAG3L1, STAG3L2, STAG3L3, STAM2, STARD5, STARD9, STAT1, STAT4, STIP1, STK10, STK25, STK31, STK33, STK36, STK39, STK40, STKLD1, STMN1, STOML1, STON1, STON1-GTF2A1L, STPG1, STRA6,
STRBP, STRN4, STX2, STX4, STXBP3, SUCLA2, SUCLG2, SUCO, SUFU, SUGP1, SUGP2, SULF1, SULT4A1, SUMF1, SUMO2, SUN1, SUN3, SUN5, SUPT16H, SUPT20H, SUPT3H, SUPT4H1, SUPT6H, SUPV3L1, SUSD3,
SUV39H2, SV2A, SV2B, SYCE1, SYCE2, SYCE3, SYCP1, SYCP2, SYCP2L, SYCP3, SYNE1, SYNE2, SYNJ2, SYPL1, SYPL2, SYT6, SYT8, SYTL2, SZT2, TAB2, TAC1, TACC1, TACC2, TADA2A, TADA3,
TAF11, TAF15, TAF1L, TAF5, TAF6L, TAF7L, TAF8, TAF9, TANGO6, TAOK2, TAPT1, TARDBP, TARM1, TARS1, TASOR, TBATA, TBC1D10B, TBC1D13, TBC1D14, TBC1D15, TBC1D22A, TBC1D26, TBC1D29P, TBC1D3, TBC1D31,
TBC1D32, TBC1D3B, TBC1D3F, TBC1D4, TBC1D5, TBC1D7, TBCCD1, TBCD, TBCE, TBK1, TBL2, TBPL1, TBX1, TBX21, TC2N, TCF4, TCP10L, TCP10L2, TCP10L3, TCP11, TCTN1, TCTN2, TCTN3, TDRD1, TDRD10,
TDRD12, TDRD3, TDRD5, TDRD6, TDRD7, TDRD9, TDRP, TEAD2, TECPR1, TEKT1, TEKT2, TEKT3, TEKT4, TEKT5, TEKTL1, TELO2, TENT4B, TENT5A, TEPSIN, TERB1, TERF2IP, TESK2, TESMIN, TEX10, TEX101,
TEX11, TEX12, TEX13A, TEX14, TEX15, TEX19, TEX2, TEX28, TEX28P2, TEX35, TFAP2A, TFCP2, TFDP2, TFG, TFIP11, TGFB1I1, TGIF2LX, TGIF2LY, THAP3, THAP6, THAP8, THBS1, THBS2, THEM6, THEMIS2,
THOC2, THOC6, THOC7, THOP1, THPO, THRA, THRB, THUMPD3, TIAM2, TICAM1, TICRR, TIGD1, TIGD4, TIMCC, TIMM17A, TIMM23, TIMM8B, TINF2, TIPARP, TJAP1, TJP2, TJP3, TK2, TKTL1, TKTL2,
TLCD3B, TLCD4, TLCD5, TLE3, TLE4, TLE5, TLK1, TLK2, TLR3, TLR7, TM2D1, TM2D2, TM4SF19, TMBIM6, TMC1, TMC2, TMC5, TMCO5A, TMED5, TMEM106A, TMEM117, TMEM123, TMEM127, TMEM132B, TMEM132C,
TMEM135, TMEM161B, TMEM163, TMEM167A, TMEM167B, TMEM18, TMEM184B, TMEM184C, TMEM185A, TMEM209, TMEM215, TMEM217, TMEM220, TMEM234, TMEM245, TMEM25, TMEM266, TMEM270, TMEM31, TMEM38B, TMEM42, TMEM63B, TMEM63C, TMEM64, TMEM67,
TMEM78, TMEM87A, TMEM87B, TMEM9, TMEM97, TMLHE, TMOD3, TMPPE, TMPRSS12, TMPRSS2, TMPRSS7, TMTC1, TMTC3, TMTC4, TMX1, TMX4, TNFAIP3, TNFRSF1A, TNFRSF8, TNFSF4, TNKS, TNKS2, TNP1, TNRC6B, TNS2,
TOLLIP, TOM1L2, TOMM40, TOP1MT, TOP3A, TOPAZ1, TOPBP1, TP53BP2, TP53I11, TP53I13, TP53INP2, TP53TG3, TP53TG3B, TP53TG5, TP73, TPCN2, TPGS2, TPK1, TPM4, TPP2, TPRKB, TPRX1, TPTE, TPTE2, TPX2,
TRAF5, TRAF6, TRAPPC11, TRAPPC8, TRAPPC9, TREX1, TRIM10, TRIM11, TRIM14, TRIM17, TRIM22, TRIM24, TRIM27, TRIM34, TRIM36, TRIM37, TRIM39, TRIM39-RPP21, TRIM42, TRIM45, TRIM49, TRIM6, TRIM6-TRIM34, TRIM60, TRIM61,
TRIM68, TRIM69, TRIML1, TRIML2, TRMT10A, TRMT10B, TRMT1L, TRMT2B, TRMT44, TRMT61A, TRPC6, TRPV1, TRUB1, TRUB2, TSACC, TSC1, TSC22D1, TSEN15, TSEN2, TSGA10, TSHZ2, TSHZ3, TSLP, TSNAX, TSPAN1,
TSPAN12, TSPAN4, TSPAN5, TSPY1, TSPY10, TSPY3, TSPYL1, TSPYL2, TSPYL4, TSPYL5, TSPYL6, TSR1, TSSK1B, TSSK2, TSSK3, TSSK4, TTBK1, TTBK2, TTC17, TTC21B, TTC28, TTC3, TTC7A, TTC8, TTI1,
TTK, TTLL1, TTLL10, TTLL2, TTLL4, TTLL5, TTLL7, TTLL9, TUBA3C, TUBA3D, TUBA3E, TUBE1, TUBG1, TUBGCP3, TUBGCP4, TUBGCP5, TULP2, TVP23C, TWF1, TWF2, TWSG1, TXNDC11, TXNDC15, TXNDC16, TXNDC2,
TXNDC9, TXNRD1, TXNRD2, TYRO3, TYW1, TYW3, UAP1, UBA2, UBAP1, UBAP2, UBE2D2, UBE2D3, UBE2L3, UBE2R2, UBE3A, UBE3D, UBE4B, UBL3, UBL4B, UBN2, UBR2, UBR3, UBR7, UBTF, UBXN11,
UBXN7, UBXN8, UEVLD, UFL1, UFSP1, UGCG, UGGT2, UGT3A1, UGT8, UHMK1, UHRF1, UHRF2, UIMC1, ULBP1, ULBP3, ULK2, ULK3, ULK4, UMODL1, UNC119, UNC45A, UNC50, UNC5B, UNC79, UNC80,
UNK, UPF2, UQCC1, URI1, USF1, USO1, USP1, USP12, USP13, USP16, USP19, USP2, USP21, USP26, USP32, USP34, USP36, USP37, USP38, USP40, USP43, USP44, USP46, USP47, USP6NL,
USP7, USP8, USP9X, USP9Y, USPL1, UTP15, VAMP2, VARS1, VARS2, VASH2, VAX2, VCPIP1, VCPKMT, VEZT, VIM, VIRMA, VMA21, VPREB3, VPS13A, VPS26A, VPS35, VPS35L, VPS36, VPS39, VPS41,
VPS4B, VPS50, VPS54, VPS8, VRK2, VRK3, VSIG1, VSIG10, VSNL1, VWA5B1, VWCE, VWDE, WAC, WARS1, WASF1, WASF2, WASHC2C, WASHC3, WASHC4, WBP2NL, WBP4, WDR13, WDR26, WDR35, WDR41,
WDR44, WDR45, WDR47, WDR48, WDR6, WDR62, WDR74, WDR75, WDR93, WDSUB1, WEE1, WFDC11, WFIKKN1, WHRN, WIPF2, WIPI1, WIPI2, WNT1, WNT2, WSCD2, WT1, WWP1, WWP2, XAF1, XIRP2,
XK, XKR3, XKR9, XPC, XPNPEP3, XPO1, XPO5, XPO6, XPO7, XPR1, XRCC2, XRN1, XRN2, XRRA1, XYLB, YOD1, YPEL1, YTHDF1, YTHDF2, YTHDF3, YWHAZ, YY1AP1, ZAN, ZBBX, ZBED1,
ZBTB10, ZBTB14, ZBTB17, ZBTB21, ZBTB26, ZBTB32, ZBTB33, ZBTB35, ZBTB37, ZBTB39, ZBTB44, ZBTB47, ZBTB6, ZBTB8B, ZC2HC1C, ZC3H13, ZC3H14, ZC3H18, ZC4H2, ZCCHC13, ZCCHC14, ZCCHC17, ZCCHC4, ZCCHC8, ZCWPW1,
ZDHHC12, ZDHHC13, ZDHHC15, ZDHHC17, ZDHHC19, ZDHHC20, ZDHHC21, ZDHHC23, ZDHHC3, ZDHHC4, ZDHHC7, ZDHHC9, ZER1, ZFAND4, ZFP28, ZFP42, ZFP64, ZFP69, ZFP82, ZFP90, ZFP91, ZFR, ZFX, ZFY, ZFYVE27,
ZFYVE9, ZGRF1, ZHX3, ZKSCAN3, ZKSCAN7, ZKSCAN8, ZMAT2, ZMPSTE24, ZMYM2, ZMYM6, ZMYND10, ZMYND12, ZMYND15, ZMYND8, ZNF10, ZNF100, ZNF106, ZNF107, ZNF133, ZNF135, ZNF140, ZNF160, ZNF165, ZNF169, ZNF177,
ZNF181, ZNF182, ZNF184, ZNF19, ZNF202, ZNF219, ZNF221, ZNF223, ZNF227, ZNF233, ZNF24, ZNF25, ZNF253, ZNF254, ZNF257, ZNF264, ZNF266, ZNF267, ZNF275, ZNF28, ZNF280C, ZNF284, ZNF3, ZNF300, ZNF302,
ZNF318, ZNF324B, ZNF326, ZNF329, ZNF331, ZNF333, ZNF334, ZNF335, ZNF345, ZNF346, ZNF347, ZNF382, ZNF383, ZNF384, ZNF385B, ZNF395, ZNF398, ZNF407, ZNF415, ZNF419, ZNF420, ZNF431, ZNF433, ZNF436, ZNF439,
ZNF443, ZNF451, ZNF454, ZNF473, ZNF474, ZNF479, ZNF480, ZNF487, ZNF490, ZNF497, ZNF501, ZNF502, ZNF507, ZNF510, ZNF511, ZNF512, ZNF512B, ZNF513, ZNF518B, ZNF532, ZNF541, ZNF543, ZNF546, ZNF547, ZNF548,
ZNF549, ZNF550, ZNF551, ZNF554, ZNF555, ZNF559, ZNF560, ZNF564, ZNF565, ZNF568, ZNF571, ZNF574, ZNF575, ZNF582, ZNF586, ZNF587, ZNF595, ZNF596, ZNF599, ZNF606, ZNF607, ZNF608, ZNF610, ZNF611, ZNF618,
ZNF626, ZNF627, ZNF638, ZNF649, ZNF652, ZNF653, ZNF658, ZNF667, ZNF669, ZNF670, ZNF672, ZNF676, ZNF677, ZNF678, ZNF679, ZNF680, ZNF683, ZNF687, ZNF688, ZNF689, ZNF692, ZNF700, ZNF701, ZNF704, ZNF705A,
ZNF709, ZNF711, ZNF714, ZNF716, ZNF724, ZNF726, ZNF730, ZNF732, ZNF736, ZNF738, ZNF746, ZNF75A, ZNF77, ZNF772, ZNF778, ZNF782, ZNF784, ZNF785, ZNF791, ZNF8, ZNF816, ZNF835, ZNF839, ZNF84, ZNF841,
ZNF843, ZNF846, ZNF92, ZNG1C, ZNG1E, ZNHIT6, ZNRF1, ZNRF4, ZPBP, ZPBP2, ZPLD1, ZRANB1, ZRANB3, ZSCAN10, ZSCAN18, ZSCAN2, ZSCAN29, ZSCAN31, ZSCAN5A, ZSWIM2, ZSWIM3, ZWILCH, ZXDC, ZZEF1
